Organism: Homo sapiens
Source: ChEA3 tissue library, retina
Content: genes co-expressed with the factor in samples of this tissue

Co-expressed genes (300):
OLIG3, OLIG1, NEUROD6, GPR50, TNXA, PCDHB2, AMBN, GFY, RPL18P11, CABP7, AC090774.2, RP11-88I21.1, GLRA4, RP11-746M1.2, KRTAP4-1, THRB, NIFKP8, PHOX2A, TRPC5, NPFFR2, CACNG6, RP11-561C5.1, PCDHGB6, PCDHB16, DBX1,
HOXB8, CHRNA5, TMEM31, HOXC4, IGFBPL1, SOX21, RP11-350D17.3, GNG8, AF196972.4, RP4-595K12.2, SERPINI2, NTS, EIF2AK3, RP11-344E13.1, VXN, HOXB1, NXPH4, HOXA1, EPHA7, SSTR2, SERAC1, AP003385.2, RP11-290L1.6, HMGN1P32, RP11-83M16.4,
TP53INP2, AL109927.1, STRADB, ZHX1, SUSD2, RP11-640I15.2, SSX19P, HMGN1P13, PRKCG, RP11-78F17.3, IFT57, TBX10, NTF3, LMAN1, RP11-156J23.1, PCDHA6, POM121L9P, GALP, DPP3P2, FOXG1, DLL3, CH17-8C20.5, EGR2, RP11-540B6.3, ACTRT2,
RP1-188K17.2, ELOCP20, NPHS1, P2RX2, NPS, BTG2, RP1-138B7.6, GRK3, CCDC183, INSM1, REM2, SYT4, PPP1R17, CTD-2005D20.1, SIM1, GDPD1, RP1-73A14.2, RP11-392A14.9, DLK1, RP11-83M16.3, MARK3, CHRNB4, TXNP4, DUXAP11, KLF2P1,
UBE2J1, RP11-160C18.2, SULT1E1, AC018641.7, CYP26A1, RYBP, OR8G3, GPC3, MRPL50P1, RGPD2, DPP10, CLXN, TRBV4-3, CHODL, MCC, HMGN1P33, KCNH6, TMSB4XP6, PDE1C, CCDC6, RNASEH1P1, TRAK2, SCARB2, GPR62, RP11-366M4.19,
CH17-140K24.5, OR4G3P, RP11-363G10.3, RP11-380I10.2, SVBP, MTMR6, FGF4, RP11-135M8__A.1, CASP3, TCAF1, SPTY2D1, RIOK3, SIRT1, ROBO2, KB-1125A3.13, PFKFB4, ANO1, RP13-585F24.1, TMSB4XP1, PHF21B, DUTP4, TP53INP1, CIB4, TMEM132E, CBFA2T3,
PRDM1, ELAPOR2, CH17-260O16.1, TFAMP1, MYCL, RP11-580J4.1, RHOXF1P2, RCOR2, ARL5B, PLPPR4, NRIP1, SMIM22, INSIG2, GSE1, UBE2V2, SLC6A5, EIF3IP1, CPT1B, BMS1P13, RAD1P2, KLHL15, TRIM62, SYCP2L, RP3-423B22.5, C1orf52,
ODAD4, VDAC3P1, TMEM132B, ZNF669, NR1D2, KIF12, CDKN2AIP, OTOF, PRODH2, KHDC3L, TRBV2, RP11-857B24.3, RSL24D1P5, RERG, PAX7, CDK5R1, COG3, TLR9, ARSF, SPTSSA, ABC12-47964100C23.1, AC254995.1, LLNLF-191C12.1, NHLH1, EVX2,
LHX5, SKA2, SIGLEC28P, ASNSP3, XCL1, DCT, NLK, TRAV2, ARMCX1, OR4G1P, RP11-115N12.1, RND2, MT-ND2, INS-IGF2, CFAP144, KIRREL2, AC011933.2, PEG10, BRD2, RP11-540B6.2, LA16C-17H1.3, CTD-2161E19.1, ARID3B, DCUN1D3, OR7L1P,
WDR26, IFNL2, PCDHA12, UFM1, TMX1, DNAJC25, IGLJ5, RP11-848G14.2, CCKBR, ADAMTS20, CERKL, PGRMC2, CILK1, RPS26P55, ARPP19, PCNP, SYNGR4, YWHAZ, PAPOLA, SLC22A23, AZIN1, LHX4, CTC-412M14.6, MTMR2, PPP2R5E,
RP5-1136G2.1, RP11-34P1.4, TEX14, BRMS1L, RCBTB1, PIK3R1, TAF7, ZNF721, H1-0, SYK, VEZF1, FOXA2, RP11-344N17.3, RAD23B, CNOT7, DMRT3, ZBTB18, SRF, FAM162A, TRAPPC13P1, RHOT1, MAOA, ARHGEF25, HOXB9, RGPD1,
AC019178.3, KCND1, CTC-326K19.6, PPP6C, RPL30P4, TLK2, HSF2, MIB1, UBA5, RP11-1305N21.3, RBP4, KDM3A, ZNF354A, LBX1, C20orf96, PDSS1P2, RP11-760D2.12, MIS12, CSN1S1, RP11-30K9.7, BPNT2, RBAK, SH2D3C, MYCLP1, RP11-130N24.2

Transcription factor: POU3F4 (POU class 3 homeobox 4)
